Organism: Homo sapiens
Source: miEAA, NPInter mature

microRNAs (1):
- hsa-miR-629-3p

microRNA set: Hsa circ 0000847
